MIR10B (Homo sapiens): relations recorded in curated interaction databases

MIR10B interacts with APOBEC3B (BioGRID) [PMID 28431233]; ATF1 (BioGRID) [PMID 28431233]; ATXN2L (BioGRID) [PMID 28431233]; C1QBP (BioGRID) [PMID 28431233]; CELF1 (BioGRID) [PMID 28431233]; CPSF6 (BioGRID) [PMID 28431233]; CPSF7 (BioGRID) [PMID 28431233]; CRTAP (BioGRID) [PMID 28431233]; DARS1 (BioGRID) [PMID 28431233]; DDX1 (BioGRID) [PMID 28431233]; DDX21 (BioGRID) [PMID 28431233]; DDX3X (BioGRID) [PMID 28431233]; DHX36 (BioGRID) [PMID 28431233]; DHX37 (BioGRID) [PMID 28431233]; EIF2AK2 (BioGRID) [PMID 28431233]; EPRS1 (BioGRID) [PMID 28431233]; FAM98A (BioGRID) [PMID 28431233]; FAM98B (BioGRID) [PMID 28431233]; FUS (BioGRID) [PMID 28431233]; G3BP2 (BioGRID) [PMID 28431233]; HNRNPA0 (BioGRID) [PMID 28431233]; HNRNPA1 (BioGRID) [PMID 28431233]; HNRNPA2B1 (BioGRID) [PMID 28431233]; HNRNPA3 (BioGRID) [PMID 28431233]; HNRNPF (BioGRID) [PMID 28431233].
MIR10B interacts with HNRNPH1 (BioGRID) [PMID 28431233]; HNRNPH3 (BioGRID) [PMID 28431233]; HNRNPK (BioGRID) [PMID 28431233]; HNRNPL (BioGRID) [PMID 28431233]; HNRNPM (BioGRID) [PMID 28431233]; HNRNPR (BioGRID) [PMID 28431233]; IARS1 (BioGRID) [PMID 28431233]; IGF2BP1 (BioGRID) [PMID 28431233]; IGF2BP2 (BioGRID) [PMID 28431233]; IGF2BP3 (BioGRID) [PMID 28431233]; KARS1 (BioGRID) [PMID 28431233]; KNOP1 (BioGRID) [PMID 28431233]; LARP7 (BioGRID) [PMID 28431233]; LARS1 (BioGRID) [PMID 28431233]; LIN28A (BioGRID) [PMID 28431233]; LIN28B (BioGRID) [PMID 28431233]; LRPPRC (BioGRID) [PMID 28431233]; LSM10 (BioGRID) [PMID 28431233]; LSM11 (BioGRID) [PMID 28431233]; MARS1 (BioGRID) [PMID 28431233]; MATR3 (BioGRID) [PMID 28431233]; MSI2 (BioGRID) [PMID 28431233]; NOL6 (BioGRID) [PMID 28431233]; NONO (BioGRID) [PMID 28431233]; NUDT21 (BioGRID) [PMID 28431233].
MIR10B interacts with PDCD11 (BioGRID) [PMID 28431233]; PGAM5 (BioGRID) [PMID 28431233]; PLOD1 (BioGRID) [PMID 28431233]; PRMT1 (BioGRID) [PMID 28431233]; PTBP1 (BioGRID) [PMID 28431233]; PTBP3 (BioGRID) [PMID 28431233]; PUF60 (BioGRID) [PMID 28431233]; QARS1 (BioGRID) [PMID 28431233]; RARS1 (BioGRID) [PMID 28431233]; RBFOX2 (BioGRID) [PMID 28431233]; RBM14 (BioGRID) [PMID 28431233]; RBM14-RBM4 (BioGRID) [PMID 28431233]; RBM4 (BioGRID) [PMID 28431233]; RIGI (BioGRID) [PMID 32513696]; RTCA (BioGRID) [PMID 28431233]; RTCB (BioGRID) [PMID 28431233]; SF3A1 (BioGRID) [PMID 28431233]; SF3B1 (BioGRID) [PMID 28431233]; SF3B2 (BioGRID) [PMID 28431233]; SF3B3 (BioGRID) [PMID 28431233]; SF3B4 (BioGRID) [PMID 28431233]; SFPQ (BioGRID) [PMID 28431233]; SYNCRIP (BioGRID) [PMID 28431233]; TAF15 (BioGRID) [PMID 28431233]; TENT2 (BioGRID) [PMID 28431233].
MIR10B interacts with TRA2B (BioGRID) [PMID 28431233]; U2SURP (BioGRID) [PMID 28431233]; UPF1 (BioGRID) [PMID 28431233]; UTP20 (BioGRID) [PMID 28431233]; YBX1 (BioGRID) [PMID 28431233]; YBX2 (BioGRID) [PMID 28431233]; YBX3 (BioGRID) [PMID 28431233]; ZNF346 (BioGRID) [PMID 28431233].